Organism: Homo sapiens
Source: Orphanet rare diseases and associated genes

Associated genes (1):
- CPA6 (carboxypeptidase A6): disease-causing germline mutation(s) (gain of function), PMID:21922598

Disease: Familial mesial temporal lobe epilepsy
Benign familial mesial temporal lobe epilepsy is a rare epilepsy characterized by seizures with viscerosensory or experential auras, onset in adolescence or early adulthood and good prognosis. It is defined as at least 24 months of seizure freedom with or without antiepileptic medication.
Identifier: ORPHA:163717
Parent terms: is a Childhood-onset epilepsy syndrome; is a Familial partial epilepsy
